# regulation of endothelial cell apoptotic process

Organism: Homo sapiens
Source: Harmonizome dataset GO Biological Process Annotations 2025
Set type: biological process
Association: gene-biological process associations from curated gene annotations
Measurement: association by literature curation

Any process that modulates the frequency, rate or extent of endothelial cell apoptotic process. (Gene Ontology, GO_2000351)

Genes (48):
- FASLG (Fas ligand)
- TNIP2 (TNFAIP3 interacting protein 2)
- XBP1 (X-box binding protein 1)
- TGFB1 (transforming growth factor beta 1)
- RAMP2 (receptor activity modifying protein 2)
- ITGA4 (integrin subunit alpha 4)
- ICAM1 (intercellular adhesion molecule 1)
- KDR (kinase insert domain receptor)
- IL11 (interleukin 11)
- NFE2L2 (NFE2 like bZIP transcription factor 2)
- AKR1C3 (aldo-keto reductase family 1 member C3)
- CD40LG (CD40 ligand)
- SCG2 (secretogranin II)
- MAPK7 (mitogen-activated protein kinase 7)
- ANO6 (anoctamin 6)
- SEMA5A (semaphorin 5A)
- THBS1 (thrombospondin 1)
- GAS6 (growth arrest specific 6)
- FGG (fibrinogen gamma chain)
- FGB (fibrinogen beta chain)
- HLA-G (major histocompatibility complex, class I, G)
- NGFR (nerve growth factor receptor)
- NDNF (neuron derived neurotrophic factor)
- CDH5 (cadherin 5)
- TNF (tumor necrosis factor)
- GATA2 (GATA binding protein 2)
- KRIT1 (KRIT1 ankyrin repeat containing)
- IL4 (interleukin 4)
- PDPK1 (3-phosphoinositide dependent protein kinase 1)
- IL10 (interleukin 10)
- RGCC (regulator of cell cycle)
- PDCD4 (programmed cell death 4)
- GATA3 (GATA binding protein 3)
- SERPINE1 (serpin family E member 1)
- PRKCI (protein kinase C iota)
- TNFAIP3 (TNF alpha induced protein 3)
- IL13 (interleukin 13)
- TEK (TEK receptor tyrosine kinase)
- PLCG1 (phospholipase C gamma 1)
- GPER1 (G protein-coupled estrogen receptor 1)
- ECSCR (endothelial cell surface expressed chemotaxis and apoptosis regulator)
- CD40 (CD40 molecule)
- F3 (coagulation factor III, tissue factor)
- PAK4 (p21 (RAC1) activated kinase 4)
- FGA (fibrinogen alpha chain)
- CCL2 (C-C motif chemokine ligand 2)
- CD160 (CD160 molecule)
- ANGPT1 (angiopoietin 1)

Link: http://amigo.geneontology.org/amigo/term/GO:2000351
